Organism: Xenopus laevis
Source: Alliance of Genome Resources disease annotations
Evidence codes: IEA electronic annotation

Associated genes (2):
- wac.L (WW domain containing adaptor with coiled-coil L homeolog): implicated via orthology, IEA based on WAC (Hsa)
- wac.S (WW domain containing adaptor with coiled-coil S homeolog): implicated via orthology, IEA based on WAC (Hsa)

Disease: DeSanto-Shinawi syndrome
A syndrome that is characterized by global developmental delay apparent in infancy or early childhood and associated with characteristic dysmorphic facial features, such as broad forehead, depressed nasal bridge with bulbous nasal tip, and deep-set eyes and that has material basis in heterozygous mutation in the WAC gene on chromosome 10p11 or deletion at chromosome 10p12-p11.
Identifier: DOID:0081126
Synonyms: DESANTO-SHINAWI SYNDROME DUE TO WAC POINT MUTATION; DESSH; developmental delay, behavioral abnormalities, facial dysmorphism, and ocular abnormalities; Facial dysmorphism-developmental delay-behavioral abnormalities syndrome due to 10p11.21p12.31 microdeletion; Facial dysmorphism-developmental delay-behavioral abnormalities syndrome due to WAC point mutation; WAC-RELATED CONDITION
Parent terms: is a autosomal dominant disease; is a syndrome; is a Muscle Hypotonia; is a Developmental Disabilities; is a Eye Abnormalities; is a Craniofacial Abnormalities
